GO term: positive regulation of actin nucleation
Species: Gallus gallus
Database: Gene Ontology annotations
Description: Any process that activates or increases the frequency, rate or extent of actin nucleation, the initial step in the formation of an actin filament in which actin monomers combine to form a new filament.
Identifier: GO:0051127
Synonyms: up regulation of actin nucleation; up-regulation of actin nucleation; upregulation of actin nucleation
Parent terms: is a regulation of actin nucleation; is a positive regulation of cytoskeleton organization; is a positive regulation of supramolecular fiber organization
Regulates: positively regulates actin nucleation
Child terms with annotated genes: positive regulation of Arp2/3 complex-mediated actin nucleation (6)
Aspect: biological process
Evidence codes: IEA electronic annotation

Genes annotated directly (3):
- GSN (gelsolin): involved in, IEA
- SCIN (scinderin): involved in, IEA
- WHAMM (WAS protein homolog associated with actin, golgi membranes and microtubules): involved in, IEA

Further genes annotated to more specific terms (6):
- CYFIP1 (cytoplasmic FMR1 interacting protein 1)
- FCHSD2 (FCH and double SH3 domains 2)
- NCKAP1 (NCK associated protein 1)
- WASF2 (WAS protein family member 2)
- WASF3 (WASP family member 3)
- WASF3L (WASP family member 3 like)
